Organism: Homo sapiens
Source: DisGeNET, all sources
Class: Mental or Behavioral Dysfunction

Score 0.3 or more (17):
- APP (amyloid beta precursor protein)
- AVP (arginine vasopressin)
- CSF2 (colony stimulating factor 2)
- GNAI1 (G protein subunit alpha i1)
- GNAI3 (G protein subunit alpha i3)
- GRP (gastrin releasing peptide)
- IL1A (interleukin 1 alpha)
- IL2 (interleukin 2)
- IL6 (interleukin 6)
- NGF (nerve growth factor)
- PDYN (prodynorphin)
- POMC (proopiomelanocortin)
- PREP (prolyl endopeptidase)
- TAC1 (tachykinin precursor 1)
- TRH (thyrotropin releasing hormone)
- SIGMAR1 (sigma receptor chaperone 1)
- HRH3 (histamine receptor H3)

Disease: Temporary Amnesia
UMLS: C0233796
